microRNA set: Limk1
Species: Mus musculus
Database: miEAA, NPInter mature

microRNAs (6):
- mmu-miR-1224-5p
- mmu-miR-143-3p
- mmu-miR-1969
- mmu-miR-383-5p
- mmu-miR-423-3p
- mmu-miR-676-3p
